# positive regulation of protein geranylgeranylation

Organism: Homo sapiens
Source: Gene Ontology annotations
Aspect: biological process
Evidence codes: ISS sequence or structural similarity

Any process that activates or increases the frequency, rate or extent of protein geranylgeranylation.

Genes annotated directly (1):
- MUSK (muscle associated receptor tyrosine kinase): involved in, ISS

Identifier: GO:2000541
Synonyms: positive regulation of protein amino acid geranylgeranylation
Parent terms: is a positive regulation of protein modification process; is a regulation of protein geranylgeranylation
Regulates: positively regulates protein geranylgeranylation
